Gene list: syn1
Organism: Homo sapiens
Source: Harmonizome dataset GeneRIF Biological Term Annotations
Set type: biological term
Association: gene-biological term associations from literature-supported statements describing functions of genes
Measurement: association by literature curation
synapsin I. This gene is a member of the synapsin gene family. Synapsins encode neuronal phosphoproteins which associate with the cytoplasmic surface of synaptic vesicles. Family members are characterized by common protein domains, and they are implicated in synaptogenesis and the modulation of neurotransmitter release, suggesting a potential role in several neuropsychiatric diseases. This member of the synapsin family plays a role in regulation of axonogenesis and synaptogenesis. The protein encoded serves as a substrate for several different protein kinases and phosphorylation may function in the regulation of this protein in the nerve terminal. Mutations in this gene may be associated with X-linked disorders with primary neuronal degeneration such as Rett syndrome. Alternatively spliced transcript variants encoding different isoforms have been identified. [provided by RefSeq, Jul 2008] (NCBI Entrez Gene Database, 6853)

Genes (6):
CLDN2, PRICKLE1, REST, SDC1, SP1, SYN1
